Gene list: 15785748-Table3
Species: Homo sapiens
Database: Harmonizome dataset GeneSigDB Published Gene Signatures
Study: PMID:15785748
Link: http://genesigdb.org/genesigdb/signaturedetail.jsp?signatureId=15785748-Table3
Set type: PubMedID
Association: gene-PubMedID associations by PubMedID of publication reporting gene signature
Measurement: association by data aggregation

Genes (151):
AQP1, THBS4, IGFBP5, JAM3, ABCA8, MEF2C, COL15A1, ZIM2, ENPP1, CXCL12, CDH13, KCNMB1, TNXA, EDNRA, HOXA11, HSD17B6, SMTN, WNT2, NAP1L3, CHRDL1, CPA3, IL33, LPP, TGFBR3, ADH1B,
PRUNE2, LDB2, GPRASP1, MYH11, LMOD1, KCNMA1, STON1, LEFTY2, CDH11, IGF1, PLCL1, TGFB1I1, HBB, ENTPD1, FBLN5, ENPP2, MATN2, ALDH1A1, RUNX1T1, TPSD1, OLFML1, CCL21, MOXD1, FBLN1, BCL2,
PLN, MAPK10, FGF7, RNASE4, COL14A1, ABCB1, PDZRN3, ZEB1, FRZB, MAF, APOD, RUNDC3B, SPARCL1, EMILIN1, NTRK2, ECM2, CLDN5, C7, LUM, SLIT3, LAMA4, CLIC2, FXYD1, NR2F1, GLI3,
RGS2, F13A1, P2RY14, ADH1C, TACR2, RGS5, TNS2, GEM, ZCCHC24, FGL2, PDE8B, PPP1R12B, HSPB6, KCNB1, CACNA1C, PMP22, GDF10, SFRP1, ERG, SVEP1, PCP4, ITPR1, SFRP4, FILIP1L, TCF21,
ENPEP, MYLK, KCND3, ZBTB16, AOC3, LRRC17, MFAP4, PRRX1, CACNB2, CCL15, SOCS2, DPT, MEOX2, JCAD, PDGFRA, HEPH, MFAP5, HLF, PDLIM3, DYNC1I1, GZMA, DST, GUCY1A1, PTGIS, HTR2B,
GZMK, PTN, GAS1, GPM6A, SYNM, MS4A2, EDNRB, ITM2A, DES, COL4A6, RECK, FLRT2, RIPOR2, RAMP1, ACTG2, PLP1, CNN1, TEK, PAGE4, KDR, CLEC3B, COL3A1, PTGER3, DDR2, CSPG4,
DPP6
